Organism: Caenorhabditis elegans
Source: Alliance of Genome Resources curated wild-type expression

Genes expressed here (2):
- egl-18 (Putative transcription factor egl-18): (Nematoda Life Stage, in situ reporter) PMID:11532911
- elt-6 (Transcription factor elt-6): (Nematoda Life Stage, in situ reporter) PMID:11532911

Structure: ABalappaaa
embryonic cell
Identifier: WBbt:0006489
Parent terms: is a apoptotic cell; is a embryonic cell
